# MZF1

Organism: Homo sapiens
Source: Harmonizome dataset Pathway Commons Protein-Protein Interactions
Set type: interacting protein
Association: protein-protein associations from low-throughput or high-throughput protein-protein interaction data
Measurement: association by data aggregation

myeloid zinc finger 1.  (NCBI Entrez Gene Database, 7593)

Genes (9):
CDK6 SCAND1 ZNF24 CDK4 ZNF202 SUMO1 ZNF174 FHL3 LDOC1

Link: http://www.ncbi.nlm.nih.gov/gene/7593
